# CMP

Organism: Homo sapiens
Source: xCell

Signature 1 from BLUEPRINT (18):
MS4A3, EPX, CRHBP, NAALADL1, MPO, CTSG, SERPINB10, RNASE3, CPA3, IGLL1, CRYGD, RNASE2, ELANE, PRTN3, PRG2, STAR, AZU1, MS4A2

Signature 2 from BLUEPRINT (19):
CLC, MS4A3, AZU1, ELANE, FLT3, HDC, MPO, RNASE3, SERPINB10, CRHBP, CPA3, EPX, CTSG, HPGDS, NAALADL1, RNASE2, MS4A2, PRTN3, PRG2

Signature 3 from BLUEPRINT (15):
AZU1, CLC, CPA3, CRHBP, CTSG, ELANE, EPX, FLT3, HPGDS, MPO, MS4A3, PRG2, PRTN3, RNASE2, RNASE3

Signature 1 from HPCA (173):
SNW1, SPAG5, UBQLN3, FOXB1, MYL11, GNMT, ITIH3, CENPN, IRS4, VN1R1, PTPRT, LRRC19, TBC1D16, AZU1, VPREB1, GALR1, BFSP2, SLC5A2, DLEC1, ANKRD34C, POLA2, KCNN1, SNAPC4, GNAT1, RASL10A,
MEA1, UNG, PGR, TAB1, RORB, RERGL, CLC, MED18, IRF2BP1, CADM3, BYSL, PRODH2, RCVRN, LONP1, CPN1, EPCIP, EYA3, CYSLTR2, IMPG1, CRYGA, ITIH4, GLYAT, SLC4A5, TUBA1B, DHX32,
PAX3, MKI67, SCN1A, COL14A1, TOLLIP, OXT, PAX1, MPL, ALOX15, RHO, GPR135, TIMM50, PYY, DEFA6, MPO, L2HGDH, DNAI1, LIN28A, FRMPD4, GRIA4, SIM1, CPB1, TYR, SNX5, LIPF,
BRSK2, PTPRS, HDC, EDN3, STAR, SMARCAL1, GUCA2B, CPA3, RASL12, ACTL7A, CNGA3, TP73, SLC18A2, NRIP2, ERLIN1, IL5RA, CLPP, CACNG3, SERPINI2, CDSN, KLHL11, KCNJ10, DAZAP1, RUVBL2, COMMD4,
SPATA7, MADCAM1, CD63, FAM76A, P2RY4, AFF2, IDUA, GDF9, ZMAT5, COG7, SLC13A2, CCL23, CD1E, PRKG2, CCL18, MYH11, SERPINB10, ANXA3, C1QB, RUNX1, XPNPEP3, CRTAC1, CCNC, FHL5, NDOR1,
PDIA2, LCT, CHAF1A, TNR, RAB40A, DPEP3, HPGDS, TRPC3, CCNB2, NAALADL1, H2AX, PRG3, GRM2, PRG2, CACNA1E, GPD1, TSGA10, ZNF174, FMO2, FAIM2, NTN1, NEU3, H2BC17, ZNF428, ATXN7L1,
CLIC1, PLA2G6, IL13, G6PC1, CYP3A43, MS4A3, DNASE2B, MYF5, HSF4, CNTN6, PDX1, NDUFB4, LRRC3, CSF2RB, TRAIP, MS4A2, ALX4, CAMK2A, ZBBX, CTSG, DAB1, C22orf46P, GDF5

Signature 2 from HPCA (79):
PGM1, EHMT2, PIKFYVE, MS4A3, CPAP, KLHL9, ADSS2, ZMYM4, TSGA10, LTC4S, TOP2B, MAPK14, REV1, MTHFSD, SCAMP1, MAP2K5, TPSAB1, RHOT1, LPAR4, HMGXB3, ZKSCAN3, ATP8B4, MS4A2, NSD2, ZNF701,
H2BC13, FAM111A, BAHCC1, S100PBP, ARHGAP33, TRIM27, H4C3, ERLIN1, USP48, HDAC6, ZNF780B, H2BC17, SMC5, ZNF471, PHF7, ZKSCAN4, HRH4, STAR, RNASE2, XPO1, ZZZ3, TFCP2, POLE, ZNF747, CIAO3,
RREB1, EXD3, H3C3, TNPO3, USP19, ZNF629, GPR27, TAF6L, LYL1, ZNF221, SPAG8, WASHC4, MPO, MGA, MYO9A, SPN, CCDC121, VPS54, ZNF197, ZNF768, ZNF324B, FANCG, ZKSCAN5, CDT1, TOR1A,
JRK, SETD5, TGM5, NSMAF

Signature 3 from HPCA (14):
STAR ZNF221 NAA80 LYL1 CPAP MS4A2 BAHCC1 H3C3 GPR27 LTC4S MPO H2BC17 MS4A3 TPSAB1

Signature 1 from NOVERSHTERN (28):
HDAC6 GPR27 ZNF471 NAA80 ZNF197 ZNF324B ATP8B3 CD33 ERLIN1 CDT1 MPO H4C3 ZNF701 ZKSCAN3 TGM5 TFCP2 TOR1A TSGA10 TPSAB1 ZZZ3 SPAG8 MS4A3 LPAR4 FBXL4 ZMYM4
S100PBP CPAP TNPO3

Signature 2 from NOVERSHTERN (14):
- ZKSCAN3 (zinc finger with KRAB and SCAN domains 3)
- HDAC6 (histone deacetylase 6)
- ZNF471 (zinc finger protein 471)
- TNPO3 (transportin 3)
- TGM5 (transglutaminase 5)
- ZMYM4 (zinc finger MYM-type containing 4)
- ZNF197 (zinc finger protein 197)
- TOR1A (torsin family 1 member A)
- ERLIN1 (ER lipid raft associated 1)
- MPO (myeloperoxidase)
- GPR27 (G protein-coupled receptor 27)
- ZNF701 (zinc finger protein 701)
- SPAG8 (sperm associated antigen 8)
- LPAR4 (lysophosphatidic acid receptor 4)

Signature 3 from NOVERSHTERN (20):
- ZNF197 (zinc finger protein 197)
- H2BC17 (H2B clustered histone 17)
- BAHCC1 (BAH domain and coiled-coil containing 1)
- ZNF221 (zinc finger protein 221)
- CPAP (centrosome assembly and centriole elongation protein)
- PHF7 (PHD finger protein 7)
- TPSAB1 (tryptase alpha/beta 1)
- MPO (myeloperoxidase)
- ATP8B4 (ATPase phospholipid transporting 8B4 (putative))
- ZNF629 (zinc finger protein 629)
- SPAG8 (sperm associated antigen 8)
- MS4A2 (membrane spanning 4-domains A2)
- TRIM27 (tripartite motif containing 27)
- H3C3 (H3 clustered histone 3)
- STAR (steroidogenic acute regulatory protein)
- LPAR4 (lysophosphatidic acid receptor 4)
- ZKSCAN3 (zinc finger with KRAB and SCAN domains 3)
- GPR27 (G protein-coupled receptor 27)
- LTC4S (leukotriene C4 synthase)
- LYL1 (LYL1 basic helix-loop-helix family member)
